NURSA Protein-Protein Interactions
Organism: Homo sapiens
Source: Harmonizome
Protein-protein interactions inferred from membership in complexes

LACE1: SHANK1, ZNF292, PPP1R12A, DNM3, DNM2
  lactation elevated 1. This gene encodes a protein with possible ATPase function. The protein contains a P-loop motif and a five-domain structure that is conserved in fly, yeast, and bacteria. Two conserved estrogen receptor binding sites are located within 2.5 kb of this gene. [provided by RefSeq, Jul 2008] (NCBI Entrez Gene Database, 246269)
PDIA4: GANAB
  protein disulfide isomerase family A, member 4.  (NCBI Entrez Gene Database, 9601)
STRN3: CTTNBP2NL, STRN, STRN4, STRIP1, MOB4
  striatin, calmodulin binding protein 3.  (NCBI Entrez Gene Database, 29966)
RILPL1: LOC100130283
  Rab interacting lysosomal protein-like 1.  (NCBI Entrez Gene Database, 353116)
ZBTB21: PGAM5, CYFIP1, FIS1
  zinc finger and BTB domain containing 21.  (NCBI Entrez Gene Database, 49854)
PRICKLE4: TPR, H2BC17, TUBA3C
  prickle homolog 4 (Drosophila). C6ORF49 is a member of the LIM domain protein family (Teufel et al., 2005 [PubMed 15702247]).[supplied by OMIM, Mar 2008] (NCBI Entrez Gene Database, 29964)
GALNT5: MAP4K4, BCAM, ERH, MYL12B
  polypeptide N-acetylgalactosaminyltransferase 5.  (NCBI Entrez Gene Database, 11227)
FAM83D: HMMR
  family with sequence similarity 83, member D.  (NCBI Entrez Gene Database, 81610)
UBAP2L: PRMT1
  ubiquitin associated protein 2-like.  (NCBI Entrez Gene Database, 9898)
GET4: BAG6, UBL4A
  golgi to ER traffic protein 4 homolog (S. cerevisiae).  (NCBI Entrez Gene Database, 51608)
PIK3R4: PIK3C3, BECN1, UVRAG, RUBCN
  phosphoinositide-3-kinase, regulatory subunit 4.  (NCBI Entrez Gene Database, 30849)
FNBP4: CLIP2
  formin binding protein 4.  (NCBI Entrez Gene Database, 23360)
CPSF7: NUDT21, TFG, CPSF6
  cleavage and polyadenylation specific factor 7, 59kDa.  (NCBI Entrez Gene Database, 79869)
PRUNE2: UBQLN1
  prune homolog 2 (Drosophila).  (NCBI Entrez Gene Database, 158471)
RGPD4: RANBP2
  RANBP2-like and GRIP domain containing 4.  (NCBI Entrez Gene Database, 285190)
ERC2: FRYL, H2BC3, WNK1, E4F1, MAPRE1, TTC7A
  ELKS/RAB6-interacting/CAST family member 2.  (NCBI Entrez Gene Database, 26059)
SRP9: C4A, MYL12B
  signal recognition particle 9kDa.  (NCBI Entrez Gene Database, 6726)
SH3GLB2: SAMD1
  SH3-domain GRB2-like endophilin B2.  (NCBI Entrez Gene Database, 56904)
SERPINB13: S100A8, SERPINB4, SERPINB3, SFN
  serpin peptidase inhibitor, clade B (ovalbumin), member 13.  (NCBI Entrez Gene Database, 5275)
TERF2IP: TERF2, TINF2, PRMT1, ACD, POT1, PACS1
  telomeric repeat binding factor 2, interacting protein. The gene encodes a protein that is part of a complex involved in telomere length regulation. Pseudogenes are present on chromosomes 5 and 22. [provided by RefSeq, Apr 2010] (NCBI Entrez Gene Database, 54386)
RECQL5: POLR2A, POLR2B
  RecQ protein-like 5. The protein encoded by this gene is a helicase that is important for genome stability. The encoded protein also prevents aberrant homologous recombination by displacing RAD51 from ssDNA. Three transcript variants encoding different isoforms have been found for this gene. [provided by RefSeq, Jul 2011] (NCBI Entrez Gene Database, 9400)
APC2: RAB5A, IRAG2, ARHGEF25, DIO1, H2BC3, KCNQ2
  adenomatosis polyposis coli 2.  (NCBI Entrez Gene Database, 10297)
ZSWIM8: SHCBP1, MED17, MED24, MAPRE3, RBM12, PRG4
  zinc finger, SWIM-type containing 8.  (NCBI Entrez Gene Database, 23053)
BCAS2: PRPF19
  breast carcinoma amplified sequence 2.  (NCBI Entrez Gene Database, 10286)
CLIP1: CLIP2, SHMT1, MTA3, ASAP2, XPO1
  CAP-GLY domain containing linker protein 1. The protein encoded by this gene links endocytic vesicles to microtubules. This gene is highly expressed in Reed-Sternberg cells of Hodgkin disease. Several transcript variants encoding different isoforms have been found for this gene. [provided by RefSeq, Oct 2011] (NCBI Entrez Gene Database, 6249)
SPATS2: PLOD1, SPTY2D1
  spermatogenesis associated, serine-rich 2.  (NCBI Entrez Gene Database, 65244)
STRIP1: STRN, STRN4, CTTNBP2NL, STRN3
  striatin interacting protein 1. This gene encodes a member of the striatin-interacting phosphatase and kinase complex, which is involved in localization of the Golgi body. The encoded protein participates in cytosketelal organization. Alternative splicing results in multiple transcript variants. [provided by RefSeq, Jul 2012] (NCBI Entrez Gene Database, 85369)
DIRAS2: NF1
  DIRAS family, GTP-binding RAS-like 2. DIRAS2 belongs to a distinct branch of the functionally diverse Ras (see HRAS; MIM 190020) superfamily of monomeric GTPases.[supplied by OMIM, Apr 2004] (NCBI Entrez Gene Database, 54769)
GPATCH4: H2BC13
  G patch domain containing 4.  (NCBI Entrez Gene Database, 54865)
SKIV2L2: ZCCHC8
  superkiller viralicidic activity 2-like 2 (S. cerevisiae).  (NCBI Entrez Gene Database, 23517)
